BACITRACIN
Homo sapiens, Probes & Drugs

Targets (6):
- A2M (alpha-2-macroglobulin): inhibitor
- EGFR (epidermal growth factor receptor): cellular pActivity 5.27
- HTR1B (5-hydroxytryptamine receptor 1B): biochemical pActivity 5.7
- IDE (insulin degrading enzyme): inhibitor
- LCK (LCK proto-oncogene, Src family tyrosine kinase): cellular pActivity 5.72
- UPPP: biochemical pActivity 5.25
